Organism: Mus musculus
Source: Gene Ontology annotations
Aspect: biological process
Evidence codes: IBA biological aspect of ancestor; IDA direct assay; IEA electronic annotation; IEP expression pattern; IGI genetic interaction; IMP mutant phenotype; ISS sequence or structural similarity

Genes annotated directly (38):
- Wls (wntless WNT ligand secretion mediator): involved in, IMP PMID:20614471
- Foxb1 (forkhead box B1): involved in, IMP PMID:11170346
- Kat2a (K(lysine) acetyltransferase 2A): acts upstream of or within, IMP PMID:17325035
- Ctnnb1 (catenin beta 1): involved in, IMP (happens during embryo development) PMID:11262227
- Lmx1b (LIM homeobox transcription factor 1 beta): acts upstream of or within, IMP PMID:21752929 | involved in, IEA
- Fzd6 (frizzled class receptor 6): acts upstream of or within, IGI with Fzd3 (results in development of embryo) PMID:19842188
- Msx1 (msh homeobox 1): acts upstream of or within, IMP (results in development of midbrain) PMID:15188430
- Fgfr2 (fibroblast growth factor receptor 2): acts upstream of or within, IGI with Fgfr1 (results in development of future midbrain) PMID:17687036 | involved in, IEA
- Wnt3a (WNT family member 3A): involved in, IDA PMID:14557550
- Fzd3 (frizzled class receptor 3): acts upstream of or within, IGI with Fzd6 (results in development of embryo) PMID:19842188
- Aplp2 (amyloid beta precursor-like protein 2): acts upstream of or within, IGI with App (results in development of sternomastoid) PMID:15689559
- Otx2 (orthodenticle homeobox 2): acts upstream of or within, IMP (results in development of midbrain) PMID:15201223; IGI with Otx1 (results in development of midbrain) PMID:15201224; IMP (results in development of future midbrain) PMID:15888661; IGI with Otx1 PMID:20816794 | involved in, IEA
- Rfx4 (regulatory factor X, 4 (influences HLA class II expression)): acts upstream of or within, IMP (results in development of midbrain roof plate) PMID:12925582
- Hes1 (hes family bHLH transcription factor 1): acts upstream of or within, IGI with Hes3 (results in development of midbrain) PMID:11500373
- En2 (engrailed 2): acts upstream of or within, IGI with En1 (results in development of midbrain) PMID:15175251; IGI with En1 (results in development of midbrain) PMID:15607945
- Uchl5 (ubiquitin carboxyl-terminal esterase L5): involved in, IMP PMID:21048919
- Pitx3 (paired-like homeodomain transcription factor 3): acts upstream of or within, IMP (results in development of midbrain) PMID:14973278; IMP (results in development of substantia nigra pars compacta) PMID:17919745 | involved in, IMP PMID:15950611
- Lrp6 (low density lipoprotein receptor-related protein 6): acts upstream of or within, IMP (results in development of midbrain) PMID:11029008 | involved in, IEA
- Fgfr1 (fibroblast growth factor receptor 1): acts upstream of or within, IGI with Fgfr2 (results in development of future midbrain) PMID:17687036; IMP (results in development of future midbrain) PMID:17687036; IMP (results in development of midbrain) PMID:17687036 | involved in, IEA
- En1 (engrailed 1): acts upstream of or within, IGI with En2 (results in development of midbrain) PMID:15175251; IGI with En2 (results in development of midbrain) PMID:15607945 | involved in, IGI with Wnt1 PMID:8848044
- Fgfr3 (fibroblast growth factor receptor 3): involved in, IEA
- Wnt5a (WNT family member 5A): involved in, IDA PMID:14557550; IGI with Wnt1 PMID:23324743
- Barhl1 (BarH like homeobox 1): acts upstream of or within, IMP (results in development of superior colliculus) PMID:16752387
- Wnt1 (WNT family member 1): acts upstream of or within, IMP (results in development of future midbrain) PMID:2205396 | involved in, IDA PMID:14557550; IMP PMID:2202907; IMP PMID:8848044
- Smad9 (SMAD family member 9): acts upstream of or within, IMP (results in development of midbrain) PMID:15899870
- Uqcrq (ubiquinol-cytochrome c reductase, complex III subunit VII): involved in, IEP PMID:16901643
- Ndst1 (N-deacetylase/N-sulfotransferase (heparan glucosaminyl) 1): acts upstream of or within, IGI with Shh (results in development of midbrain) PMID:16020517
- Kdm2b (lysine (K)-specific demethylase 2B): involved in, IMP PMID:21220025
- Smad1 (SMAD family member 1): acts upstream of or within, IMP (results in development of midbrain) PMID:15899870
- Kdm7a (lysine (K)-specific demethylase 7A): involved in, ISS
- Tal2 (T cell acute lymphocytic leukemia 2): acts upstream of or within, IMP (results in development of midbrain) PMID:11071772
- Phox2a (paired-like homeobox 2a): acts upstream of or within, IMP PMID:21752929
- Hes3 (hes family bHLH transcription factor 3): acts upstream of or within, IGI with Hes1 (results in development of midbrain) PMID:11500373
- Shh (sonic hedgehog signaling molecule): acts upstream of or within, IGI with Ndst1 (results in development of midbrain) PMID:16020517
- Lmx1a (LIM homeobox transcription factor 1 alpha): acts upstream of or within, IMP PMID:21752929 | involved in, IEA
- Dlg5 (discs large MAGUK scaffold protein 5): acts upstream of or within, IMP (results in development of cerebral aqueduct) PMID:17765678
- Otx1 (orthodenticle homeobox 1): acts upstream of or within, IGI with Otx2 (results in development of midbrain) PMID:15201224; IGI with Otx2 PMID:20816794 | involved in, IBA; IEA
- Gdf7 (growth differentiation factor 7): acts upstream of or within, IMP (results in development of future midbrain) PMID:10693795

Further genes annotated to more specific terms (10):
- Csnk1d (casein kinase 1, delta)
- Dvl3 (dishevelled segment polarity protein 3)
- Fgf2 (fibroblast growth factor 2)
- Rac1 (Rac family small GTPase 1)
- Ryk (receptor-like tyrosine kinase)
- Sos1 (SOS Ras/Rac guanine nucleotide exchange factor 1)
- Tfap2d (transcription factor AP-2, delta)
- Wnt2 (WNT family member 2)
- Wnt3 (WNT family member 3)
- Wnt9b (WNT family member 9B)

GO term: midbrain development
The process whose specific outcome is the progression of the midbrain over time, from its formation to the mature structure. The midbrain is the middle division of the three primary divisions of the developing chordate brain or the corresponding part of the adult brain (in vertebrates, includes a ventral part containing the cerebral peduncles and a dorsal tectum containing the corpora quadrigemina and that surrounds the aqueduct of Sylvius connecting the third and fourth ventricles).
Identifier: GO:0030901
Synonyms: mesencephalon development
Parent terms: is a animal gross anatomical part developmental process; part of brain development
Child terms with annotated genes: substantia nigra development (2); cell proliferation in midbrain (5); corpora quadrigemina development (2); midbrain morphogenesis (1); midbrain dopaminergic neuron differentiation (11)
